# Functional myeloid cell, Brain

Organism: Mus musculus
Source: CellMarker 2.0
Tissue: Brain
Condition: normal

Marker genes (6):
- Cd86 (CD86 antigen): experiment (PMID 34311763)
- Mertk (MER proto-oncogene tyrosine kinase): experiment (PMID 34311763)
- Fcgr1 (Fc receptor, IgG, high affinity I): reported as CD64; experiment (PMID 34311763)
- H2 (histocompatibility-2, MHC): experiment (PMID 34311763)
- Cd68 (CD68 antigen): experiment (PMID 34311763)
- Itgax (integrin alpha X): experiment (PMID 34311763)

Papers: High-parameter cytometry unmasks microglial cell spatio-temporal response kinetics in severe neuroinflammatory disease. Journal of neuroinflammation 2021 (PMID 34311763)
